Organism: Mus musculus
Source: miEAA, GO Annotations indirect mature

microRNAs (25):
- mmu-miR-1192
- mmu-miR-129-5p
- mmu-miR-135a-5p
- mmu-miR-135b-5p
- mmu-miR-146a-5p
- mmu-miR-15a-5p
- mmu-miR-181a-5p
- mmu-miR-190a-5p
- mmu-miR-1a-3p
- mmu-miR-201-5p
- mmu-miR-29a-3p
- mmu-miR-301b-3p
- mmu-miR-3076-3p
- mmu-miR-30e-5p
- mmu-miR-335-3p
- mmu-miR-340-5p
- mmu-miR-362-5p
- mmu-miR-425-5p
- mmu-miR-495-3p
- mmu-miR-5101
- mmu-miR-543-3p
- mmu-miR-654-5p
- mmu-miR-669b-5p
- mmu-miR-760-5p
- mmu-miR-9-5p

microRNA set: cGMP-mediated signaling (GO:0019934)
